Compound: PGD2
Species: Homo sapiens
Database: DGIdb

Targets (6):
- PTGDR (prostaglandin D2 receptor): agonist; GuideToPharmacology
- PTGDR2 (prostaglandin D2 receptor 2): agonist; GuideToPharmacology
- PTGER1 (prostaglandin E receptor 1): agonist; GuideToPharmacology
- PTGER2 (prostaglandin E receptor 2): agonist; GuideToPharmacology
- PTGER4 (prostaglandin E receptor 4): agonist; GuideToPharmacology
- PTGFR (prostaglandin F receptor): agonist; GuideToPharmacology
